negative regulation of striated muscle cell apoptotic process
Gallus gallus, Gene Ontology annotations

Any process that decreases the rate or extent of striated muscle cell apoptotic process, a form of programmed cell death induced by external or internal signals that trigger the activity of proteolytic caspases whose actions dismantle a striated muscle cell and result in its death.

Identifier: GO:0010664
Synonyms: down regulation of striated muscle cell apoptosis; down-regulation of striated muscle cell apoptosis; downregulation of striated muscle cell apoptosis
Parent terms: is a negative regulation of muscle cell apoptotic process; is a regulation of striated muscle cell apoptotic process
Regulates: negatively regulates striated muscle cell apoptotic process
Child terms with annotated genes: negative regulation of cardiac muscle cell apoptotic process (4)
Aspect: biological process
Evidence codes: IBA biological aspect of ancestor; IEA electronic annotation

Genes annotated directly (1):
- BAG3 (BCL2 associated athanogene 3): involved in, IBA; IEA

Further genes annotated to more specific terms (4):
- NKX2-5 (NK2 homeobox 5)
- A0A8V0YDX3
- GATA4 (GATA binding protein 4)
- HAND2 (heart and neural crest derivatives expressed 2)
